GO term: mucin granule
Species: Macaca mulatta
Database: Gene Ontology annotations
Description: A secretory granule that contains mucin.
Identifier: GO:0098594
Parent terms: is a secretory granule
Aspect: cellular component
Evidence codes: IBA biological aspect of ancestor; IEA electronic annotation

Genes annotated directly (2):
- VAMP8 (vesicle associated membrane protein 8): is active in, IBA | located in, IEA
- SLC17A9 (solute carrier family 17 member 9): is active in, IEA
